# copper ion binding

Organism: Candida tropicalis MYA-3404
Source: Gene Ontology annotations
Aspect: molecular function
Evidence codes: IEA electronic annotation

Binding to a copper (Cu) ion.

Genes annotated directly: enables, IEA (13):
AMO1, AMO2, COX11, COX17, CTRG_01132, CTRG_02995, CTRG_02996, CTRG_03190, CUP2, FET33, MAC1, SCO1, ZRT2

Identifier: GO:0005507
Synonyms: copper binding
Parent terms: is a transition metal ion binding
